Organism: Rattus norvegicus
Source: Rat Genome Database disease ontology annotations
Evidence codes: ISO sequence orthology

Genes annotated directly (2):
- Mpz (myelin protein zero): ISO from ClinVar PMID:10399750
- Pten (phosphatase and tensin homolog): ISO from OMIA PMID:20952721

Further genes annotated to more specific terms (3):
- Egr2 (early growth response 2)
- Rho (rhodopsin)
- Cntnap1 (contactin associated protein 1)

Disease: congenital hypomyelinating neuropathy
A neuromuscular disease characterized by fetal to infantile onset of hypotonia, areflexia, distal muscle weakness, very slow nerve conduction velocities, and delayed motor development resulting from impaired myelin formation with minimal or no evidence of demyelination.
Identifier: DOID:0070678
Synonyms: CHN; congenital hypomyelination neuropathy
Parent terms: is a neuromuscular disease
Child terms with annotated genes: congenital hypomyelinating neuropathy 2 (2); congenital hypomyelinating neuropathy 3 (1); congenital hypomyelinating neuropathy 1 (3)
